lipid kinase activity
Danio rerio, Gene Ontology annotations

Catalysis of the phosphorylation of a simple or complex lipid.

Identifier: GO:0001727
Parent terms: is a kinase activity
Child terms with annotated genes: ceramide kinase activity (3); ATP-dependent diacylglycerol kinase activity (11); sphingosine kinase activity (2); phosphatidylinositol kinase activity (24)
Aspect: molecular function
Evidence codes: IBA biological aspect of ancestor; IDA direct assay; IEA electronic annotation

Genes annotated directly (3):
- agk (acylglycerol kinase): enables, IEA
- pip5k1aa (phosphatidylinositol-4-phosphate 5-kinase, type I, alpha, a): enables, IDA PMID:26365782
- zgc:158263 (zgc:158263): enables, IBA

Further genes annotated to more specific terms (36):
cerk, dgkaa, dgkab, dgkb, dgke, dgkg, dgkh, dgki, dgkza, dgkzb, pi4k2a, pi4k2b, pi4kaa, pi4kab, pi4kb, pik3c2a, pik3c2b, pik3c2g, pik3c3, pik3ca, pik3cb, pik3cg, pikfyve, pip4k2ab, pip4k2cb,
pip5k1ab, pip5k1ba, pip5k1bb, pip5k1ca, pip5k1cb, pip5kl1, si:dkey-172j4.3, si:rp71-17i16.5, sphk1, sphk2, zgc:158659
